Anas platyrhynchos platyrhynchos: curated Gene Ontology annotations
Source: UniProt-GOA
Evidence codes: IMP mutant phenotype; ISS sequence or structural similarity

11-cis retinal binding (molecular function, GO:0005502)
- OPN5 (Opsin-5): enables, ISS

DNA-binding transcription factor binding (molecular function, GO:0140297)
- SKI (Ski oncogene): enables, ISS
- EIF4E (Eukaryotic translation initiation factor 4E): enables, ISS
- SKIL (c-SKI SMAD4-binding domain-containing protein): enables, ISS

G protein-coupled photoreceptor activity (molecular function, GO:0008020)
- U3ICY9 (G-protein coupled receptors family 1 profile domain-containing protein): enables, ISS
- OPN5: enables, ISS

G protein-coupled receptor activity (molecular function, GO:0004930)
- U3IKF6 (G-protein coupled receptors family 1 profile domain-containing protein): enables, ISS

RNA polymerase II cis-regulatory region sequence-specific DNA binding (molecular function, GO:0000978)
- NRF1 (Nuclear respiratory factor 1 NLS/DNA-binding dimerisation domain-containing protein): enables, ISS

all-trans retinal binding (molecular function, GO:0005503)
- OPN5: enables, ISS

all-trans-retinyl-ester hydrolase, 11-cis retinol forming activity (molecular function, GO:0052885)
- RPE65 (Retinoid isomerohydrolase): enables, ISS

alpha-actinin binding (molecular function, GO:0051393)
- VCL (Vinculin): enables, ISS

calcium ion binding (molecular function, GO:0005509)
- TNNC1 (Troponin C, slow skeletal and cardiac muscles): enables, ISS

carbon monoxide binding (molecular function, GO:0070025)
- U3IBJ1 (superoxide dismutase): enables, ISS

cardiolipin binding (molecular function, GO:1901612)
- RPE65: enables, ISS

choline O-acetyltransferase activity (molecular function, GO:0004102)
- CHAT (Choline O-acetyltransferase): enables, ISS

enzyme binding (molecular function, GO:0019899)
- EIF4E: enables, ISS

eukaryotic initiation factor 4G binding (molecular function, GO:0031370)
- EIF4E: enables, ISS

fatty acid elongase activity (molecular function, GO:0009922)
- ELOVL5 (Elongation of very long chain fatty acids protein 5): enables, IMP PMID:24919687

glycosaminoglycan binding (molecular function, GO:0005539)
- TGFBR3 (ZP domain-containing protein): enables, ISS

identical protein binding (molecular function, GO:0042802)
- TGFB3 (Transforming growth factor beta-3 proprotein): enables, ISS

muscle alpha-actinin binding (molecular function, GO:0051371)
- VCL: enables, ISS

nuclear receptor activity (molecular function, GO:0004879)
- AHR (Aryl hydrocarbon receptor): enables, ISS

oxygen binding (molecular function, GO:0019825)
- U3IBJ1: enables, ISS

peptide hormone binding (molecular function, GO:0017046)
- U3IKF6: enables, ISS

phosphatidylcholine binding (molecular function, GO:0031210)
- RPE65: enables, ISS

phosphatidylserine binding (molecular function, GO:0001786)
- RPE65: enables, ISS

protein domain specific binding (molecular function, GO:0019904)
- SKI: enables, ISS
- SKIL: enables, ISS

protein heterodimerization activity (molecular function, GO:0046982)
- ARNT (Aryl hydrocarbon receptor nuclear translocator): enables, ISS

protein homodimerization activity (molecular function, GO:0042803)
- SKI: enables, ISS
- NRF1: enables, ISS
- RHO (Rhodopsin): enables, ISS
- VCL: enables, ISS
- SKIL: enables, ISS

receptor ligand activity (molecular function, GO:0048018)
- U3IA14 (Somatotropin): enables, ISS

scaffold protein binding (molecular function, GO:0097110)
- VCL: enables, ISS

sequence-specific DNA binding (molecular function, GO:0043565)
- SKI: enables, ISS
- SKIL: enables, ISS

transforming growth factor beta binding (molecular function, GO:0050431)
- TGFBR1 (TGF-beta receptor type-1): enables, ISS
- TGFBR3: enables, ISS
- TGFB3: enables, ISS

transforming growth factor beta receptor activity, type I (molecular function, GO:0005025)
- TGFBR1: enables, ISS

transforming growth factor beta receptor activity, type III (molecular function, GO:0070123)
- TGFBR3: enables, ISS

transmembrane signaling receptor activity (molecular function, GO:0004888)
- U3IKF6: enables, ISS

type I transforming growth factor beta receptor binding (molecular function, GO:0034713)
- TGFB3: enables, ISS

type II transforming growth factor beta receptor binding (molecular function, GO:0005114)
- TGFB3: enables, ISS

type III transforming growth factor beta receptor binding (molecular function, GO:0034714)
- TGFB3: enables, ISS

vinculin binding (molecular function, GO:0017166)
- PXN (LIM zinc-binding domain-containing protein): enables, ISS
- VCL: enables, ISS

voltage-gated monoatomic ion channel activity (molecular function, GO:0005244)
- NTRK2 (Tyrosine-protein kinase receptor): enables, ISS

absorption of UV light (biological process, GO:0016039)
- OPN5: involved in, ISS

absorption of visible light (biological process, GO:0016038)
- OPN5: involved in, ISS
- U3I9F5 (G-protein coupled receptors family 1 profile domain-containing protein): involved in, ISS

activin receptor signaling pathway (biological process, GO:0032924)
- TGFBR1: involved in, ISS

anterior/posterior pattern specification (biological process, GO:0009952)
- SHH (Sonic hedgehog protein): involved in, ISS

calcium-mediated signaling (biological process, GO:0019722)
- U3IKF6: involved in, ISS

cardiac epithelial to mesenchymal transition (biological process, GO:0060317)
- TGFBR1: involved in, ISS
- TGFBR3: involved in, ISS

cell migration (biological process, GO:0016477)
- TGFBR3: involved in, ISS

cell-cell junction organization (biological process, GO:0045216)
- TGFB3: involved in, ISS

cellular response to light stimulus (biological process, GO:0071482)
- U3ICY9: involved in, ISS
- U3I9F5: involved in, ISS

chondroblast differentiation (biological process, GO:0060591)
- SHH: involved in, ISS

chondrocyte differentiation (biological process, GO:0002062)
- SHH: involved in, ISS

commissural neuron axon guidance (biological process, GO:0071679)
- SHH: involved in, ISS

detection of hypoxia (biological process, GO:0070483)
- TGFB3: involved in, ISS

embryonic digestive tract development (biological process, GO:0048566)
- TGFBR3: involved in, ISS

embryonic limb morphogenesis (biological process, GO:0030326)
- SHH: involved in, ISS

embryonic organ development (biological process, GO:0048568)
- TGFBR3: involved in, ISS

embryonic pattern specification (biological process, GO:0009880)
- SHH: involved in, ISS

embryonic retina morphogenesis in camera-type eye (biological process, GO:0060059)
- SHH: involved in, ISS

endochondral bone morphogenesis (biological process, GO:0060350)
- BMPR2 (Bone morphogenetic protein receptor type-2): involved in, ISS

endothelial cell activation (biological process, GO:0042118)
- TGFBR1: involved in, ISS
- TGFBR3: involved in, ISS

epithelial to mesenchymal transition (biological process, GO:0001837)
- TGFBR3: involved in, ISS

epithelial to mesenchymal transition involved in endocardial cushion formation (biological process, GO:0003198)
- RRBP1 (Ribosome receptor lysine/proline rich domain-containing protein): involved in, ISS

eye development (biological process, GO:0001654)
- TGFBR3: involved in, ISS

face morphogenesis (biological process, GO:0060325)
- TGFB3: involved in, ISS

fatty acid elongation (biological process, GO:0030497)
- ELOVL5: involved in, IMP PMID:24919687

fibroblast growth factor production (biological process, GO:0090269)
- SHH: involved in, ISS

floor plate formation (biological process, GO:0021508)
- SHH: involved in, ISS

growth plate cartilage chondrocyte growth (biological process, GO:0003430)
- SHH: involved in, ISS

heart development (biological process, GO:0007507)
- TGFBR1: involved in, ISS
- TGFBR3: involved in, ISS

heart morphogenesis (biological process, GO:0003007)
- TGFBR3: involved in, ISS

homeostasis of number of retina cells (biological process, GO:0048877)
- SHH: involved in, ISS

intracellular signal transduction (biological process, GO:0035556)
- TGFBR1: involved in, ISS

kidney development (biological process, GO:0001822)
- TGFBR3: involved in, ISS

light absorption (biological process, GO:0016037)
- RHO: involved in, ISS

liver development (biological process, GO:0001889)
- TGFBR3: involved in, ISS

lung development (biological process, GO:0030324)
- TGFBR3: involved in, ISS

mesenchymal cell differentiation (biological process, GO:0048762)
- TGFBR1: involved in, ISS
- TGFBR3: involved in, ISS

mesenchyme migration (biological process, GO:0090131)
- ACTA2 (Actin alpha 2, smooth muscle): involved in, ISS

negative regulation of BMP signaling pathway (biological process, GO:0030514)
- SHH: involved in, ISS

negative regulation of DNA-templated transcription (biological process, GO:0045892)
- SKIL: involved in, ISS

negative regulation of apoptotic process (biological process, GO:0043066)
- U3IA14: involved in, ISS

negative regulation of appetite (biological process, GO:0032099)
- GCG (Glucagon / GIP / secretin / VIP family domain-containing protein): involved in, ISS

negative regulation of cell population proliferation (biological process, GO:0008285)
- TGFB3: involved in, ISS

negative regulation of cell-cell adhesion (biological process, GO:0022408)
- TGFBR3: involved in, ISS

negative regulation of gene expression (biological process, GO:0010629)
- U3IA14: involved in, ISS
- U3I6X0 (Kringle domain-containing protein): involved in, ISS (occurs in skeletal muscle satellite cell); involved in, ISS

negative regulation of macrophage cytokine production (biological process, GO:0010936)
- TGFB3: involved in, ISS

negative regulation of satellite cell differentiation (biological process, GO:1902725)
- U3I6X0: involved in, ISS
- GPC1 (Glypican-1): involved in, ISS

negative regulation of skeletal muscle satellite cell proliferation (biological process, GO:1902723)
- GPC1: involved in, ISS

nervous system development (biological process, GO:0007399)
- TGFBR3: involved in, ISS

optic cup formation involved in camera-type eye development (biological process, GO:0003408)
- SHH: involved in, ISS

optic nerve morphogenesis (biological process, GO:0021631)
- SHH: involved in, ISS

oviduct epithelium development (biological process, GO:0035846)
- U3IA14: involved in, ISS

phototransduction, visible light (biological process, GO:0007603)
- U3ICY9: involved in, ISS

positive regulation of DNA-templated transcription (biological process, GO:0045893)
- TGFBR1: involved in, ISS
- TGFB3: involved in, ISS

positive regulation of alkaline phosphatase activity (biological process, GO:0010694)
- SHH: involved in, ISS

positive regulation of cartilage development (biological process, GO:0061036)
- BMPR2: involved in, ISS

positive regulation of cell migration (biological process, GO:0030335)
- TGFBR3: involved in, ISS

positive regulation of cell population proliferation (biological process, GO:0008284)
- TGFB3: involved in, ISS

positive regulation of collagen biosynthetic process (biological process, GO:0032967)
- TGFB3: involved in, ISS

positive regulation of endothelial cell proliferation (biological process, GO:0001938)
- TGFBR1: involved in, ISS

positive regulation of epithelial to mesenchymal transition (biological process, GO:0010718)
- TGFB3: involved in, ISS

positive regulation of gene expression (biological process, GO:0010628)
- ACTA2: involved in, ISS (has input UniProtKB:E1C3A6)
- TGFBR1: involved in, ISS
- U3IA14: involved in, ISS
- TGFBR3: involved in, ISS
- U3I6X0: involved in, ISS (occurs in skeletal muscle satellite cell); involved in, ISS
- SHH: involved in, ISS

positive regulation of neural retina development (biological process, GO:0061075)
- SHH: involved in, ISS

positive regulation of osteoblast differentiation (biological process, GO:0045669)
- SHH: involved in, ISS

positive regulation of protein phosphorylation (biological process, GO:0001934)
- U3I6X0: involved in, ISS (occurs in skeletal muscle satellite cell)

positive regulation of skeletal muscle satellite cell differentiation (biological process, GO:1902726)
- GPC1: involved in, ISS

positive regulation of skeletal muscle satellite cell proliferation (biological process, GO:1902724)
- U3I6X0: involved in, ISS
- GPC1: involved in, ISS

protein homotrimerization (biological process, GO:0070207)
- RHO: involved in, ISS

proteoglycan biosynthetic process (biological process, GO:0030166)
- BMPR2: involved in, ISS

regulation of apoptosis involved in tissue homeostasis (biological process, GO:0060785)
- SHH: involved in, ISS

regulation of dendrite extension (biological process, GO:1903859)
- NTRK2: involved in, ISS

regulation of epithelial to mesenchymal transition (biological process, GO:0010717)
- TGFBR1: involved in, ISS

regulation of gene expression (biological process, GO:0010468)
- TGFBR1: involved in, ISS
- SHH: involved in, ISS

regulation of neural precursor cell proliferation (biological process, GO:2000177)
- SHH: involved in, ISS

response to dexamethasone (biological process, GO:0071548)
- SLC2A1 (Solute carrier family 2, facilitated glucose transporter member 1): involved in, ISS (occurs in myoblast)

response to growth hormone (biological process, GO:0060416)
- AKT1 (RAC-alpha serine/threonine-protein kinase): involved in, ISS
- CHAT: involved in, ISS (occurs in cholinergic neuron; occurs in spinal cord)

response to hypoxia (biological process, GO:0001666)
- TGFB3: involved in, ISS

response to insulin (biological process, GO:0032868)
- SLC2A1: involved in, ISS (occurs in myoblast)

response to insulin-like growth factor stimulus (biological process, GO:1990418)
- AKT1: involved in, ISS

response to progesterone (biological process, GO:0032570)
- TGFB3: involved in, ISS

response to retinoic acid (biological process, GO:0032526)
- SHH: involved in, ISS

response to xenobiotic stimulus (biological process, GO:0009410)
- AHR: involved in, ISS
- ARNT: involved in, ISS

retina homeostasis (biological process, GO:0001895)
- SHH: involved in, ISS

retinal pigment epithelium development (biological process, GO:0003406)
- SHH: involved in, ISS

salivary gland morphogenesis (biological process, GO:0007435)
- TGFB3: involved in, ISS

self proteolysis (biological process, GO:0097264)
- SHH: involved in, ISS

skeletal muscle satellite cell migration (biological process, GO:1902766)
- U3J4V9 (Ras homolog family member A): involved in, ISS

spinal cord dorsal/ventral patterning (biological process, GO:0021513)
- SHH: involved in, ISS

tissue development (biological process, GO:0009888)
- SHH: involved in, ISS

transforming growth factor beta receptor signaling pathway (biological process, GO:0007179)
- TGFBR1: involved in, ISS
- TGFB3: involved in, ISS

wound healing, spreading of cells (biological process, GO:0044319)
- U3J4V9: involved in, ISS

Z disc (cellular component, GO:0030018)
- VCL: located in, ISS (part of skeletal muscle myoblast)

actin cytoskeleton (cellular component, GO:0015629)
- VCL: located in, ISS

apical part of cell (cellular component, GO:0045177)
- PYGB (Alpha-1,4 glucan phosphorylase): located in, ISS (part of retinal ganglion cell)

aryl hydrocarbon receptor complex (cellular component, GO:0034751)
- ARNT: part of, ISS

axon (cellular component, GO:0030424)
- U3ICY9: located in, ISS
- U3I9F5: located in, ISS

cell body (cellular component, GO:0044297)
- ACTA2: located in, ISS (part of mesenchymal stem cell)
- U3I9F5: located in, ISS

cytoplasm (cellular component, GO:0005737)
- AHR: located in, ISS
- ACTA2: located in, ISS (part of mesenchymal stem cell)
- U3IBJ1: located in, ISS (part of pigmented layer of retina; part of outer plexiform layer of retina; part of retinal ganglion cell; part of camera-type eye photoreceptor cell)
- OPN5: located in, ISS
- EIF4E: located in, ISS

extracellular matrix (cellular component, GO:0031012)
- TGFB3: located in, ISS

extracellular region (cellular component, GO:0005576)
- RRBP1: located in, ISS
- U3IA14: located in, ISS
- U3IQK8 (Thyroglobulin type-1 domain-containing protein): located in, ISS
- PRL (Prolactin): located in, ISS
- SHH: located in, ISS

filopodium (cellular component, GO:0030175)
- ACTA2: located in, ISS (part of mesenchymal stem cell)

focal adhesion (cellular component, GO:0005925)
- PXN: located in, ISS
- VCL: located in, ISS

lamellipodium (cellular component, GO:0030027)
- ACTA2: located in, ISS (part of mesenchymal stem cell)

membrane (cellular component, GO:0016020)
- RPE65: located in, ISS
- TGFBR1: located in, ISS
- TGFBR3: located in, ISS
- U3I9F5: located in, ISS

muscle tendon junction (cellular component, GO:0005927)
- VCL: located in, ISS (part of latissimus dorsi muscle; part of muscle cell)

myosin filament (cellular component, GO:0032982)
- ACTA2: located in, ISS

neuromuscular junction (cellular component, GO:0031594)
- VCL: located in, ISS (part of latissimus dorsi muscle; part of muscle cell)

neuron projection (cellular component, GO:0043005)
- U3I9F5: located in, ISS

nucleus (cellular component, GO:0005634)
- AHR: located in, ISS
- SKI: located in, ISS
- ACTR6 (Actin related protein 6): located in, ISS
- NRF1: located in, ISS
- SKIL: located in, ISS

outer dense plaque of desmosome (cellular component, GO:0090636)
- VCL: located in, ISS (part of latissimus dorsi muscle; part of muscle cell; adjacent to sarcolemma)

perikaryon (cellular component, GO:0043204)
- U3ICY9: located in, ISS
- OPN5: located in, ISS

perinuclear region of cytoplasm (cellular component, GO:0048471)
- RRBP1: located in, ISS
- PYGB: located in, ISS (part of inner nuclear layer of retina)
- EIF4E: located in, ISS

photoreceptor outer segment (cellular component, GO:0001750)
- OPN5: located in, ISS
- RHO: located in, ISS (part of retina)

plasma membrane (cellular component, GO:0005886)
- U3IKF6: located in, ISS
- PRKCA (Protein kinase C): located in, ISS
- TGFBR3: located in, ISS
- PXN: located in, ISS

sarcolemma (cellular component, GO:0042383)
- VCL: located in, ISS (part of skeletal muscle myoblast)

secretory granule (cellular component, GO:0030141)
- RRBP1: located in, ISS

skeletal muscle myofibril (cellular component, GO:0098723)
- VCL: located in, ISS (part of skeletal muscle myoblast); located in, ISS (part of latissimus dorsi muscle; part of muscle cell)

stress fiber (cellular component, GO:0001725)
- PXN: located in, ISS
- VCL: located in, ISS

transcription regulator complex (cellular component, GO:0005667)
- ARNT: part of, ISS
- SKI: part of, ISS
- SKIL: part of, ISS
